Glaucoma
Homo sapiens, Harmonizome dataset dbGAP Gene-Trait Associations

An ocular disease, occurring in many forms, having as its primary characteristics an unstable or a sustained increase in the intraocular pressure which the eye cannot withstand without damage to its structure or impairment of its function. The consequences of the increased pressure may be manifested in a variety of symptoms, depending upon type and severity, such as excavation of the optic disk, hardness of the eyeball, corneal anesthesia, reduced visual acuity, seeing of colored halos around lights, disturbed dark adaptation, visual field defects, and headaches. (Dictionary of Visual Science, 4th ed). Increased pressure in the eyeball due to obstruction of the outflow of aqueous humor. (Experimental Factor Ontology, EFO_0000516)

Set type: trait
Association: gene-trait associations curated from genetic association studies
Measurement: genetic association by data aggregation from genome-wide association and other genetic association studies

Genes (1):
CDKN2B-AS1
